# ENDOPLASMIC RETICULUM PROTEIN-CONTAINING COMPLEX

Organism: Homo sapiens
Source: Enrichr library COMPARTMENTS Curated 2025
Set type: proteins located in a subcellular compartment
Resource: https://compartments.jensenlab.org/Search

Genes (114):
ALG13 ALG14 AMFR ARL6IP1 B2M CALR CAMLG DAD1 DDOST DERL1 DNAJC10 DPM2 ELOVL6 EMC1 EMC10 EMC2 EMC3 EMC4 EMC6 EMC7 EMC8 EMC9 ERN1 ERN2 EXT2
FAF1 FAF2 FAM167A FAM8A1 GANAB GET1 GET3 GPAA1 HLA-A HM13 HSD17B12 HSPA5 HYOU1 INSIG1 INSIG2 KRTCAP2 MAGT1 MAP3K5 MARCHF6 MLEC MMGT1 MZB1 NBAS NPLOC4 ORMDL1
ORMDL2 ORMDL3 OS9 OST4 OSTC P4HB PDIA3 PDIA6 PIGA PIGC PIGH PIGK PIGM PIGP PIGQ PIGS PIGT PIGU PIGY PRKCSH RINT1 RNF125 RNF139 RPN1 RPN2
SEC11A SEC11C SEC14L2 SEC14L3 SEC61A1 SEC61A2 SEC61B SEC61G SEC63 SEL1L SELENOS SPCS1 SPCS2 SPCS3 SPTLC1 SPTLC2 SPTLC3 SPTSSA SPTSSB SREBF2 SRP9 SRPRA SRPRB SSR4 STT3A
STT3B SYVN1 TANK TAPBP TAPBPL TMEM258 TUSC3 UBXN1 UBXN7 UFD1 UGT3A1 UGT3A2 VCP ZW10
